Organism: Homo sapiens
Source: DSigDB
Evidence: text mining of abstracts

Genes named with it (9):
- TRAPPC9 (trafficking protein particle complex subunit 9): PMID 23553126, 25055660, 20334165, 24744210, 22098496, 23533363
- PALLD (palladin, cytoskeletal associated protein): PMID 22397726, 25013910, 24724288, 24843932, 24064777
- PAH (phenylalanine hydroxylase): PMID 22388779, 22824077, 22014466, 23058310, 20546851, 24447909
- KRT5 (keratin 5): PMID 22580748, 20801510, 20698277, 20226477, 22940044, 22197311
- CYP2B6 (cytochrome P450 family 2 subfamily B member 6): PMID 22908634, 24607688, 21324051, 23299100, 24843932
- CYGB (cytoglobin): PMID 20002224, 22870187, 22768923, 22397726, 21130899
- KRT6B (keratin 6B): PMID 23608983, 24555964, 21333355, 22391047, 19513097, 22540643
- DDT (D-dopachrome tautomerase): PMID 22814816, 21835519, 22045600, 23562688, 22447312, 22772832
- CDT1 (chromatin licensing and DNA replication factor 1): PMID 23169446, 23684557, 24464585, 24464585, 24464585

Compound: Chlorophenothane
